Transcription factor: Sox13 (SRY (sex determining region Y)-box 13)
Species: Mus musculus
Database: DoRothEA
Confidence scale: A (highest, curated) to E (lowest, predicted from motifs or co-expression)

Confidence C, positive mode of regulation (45):
- Syn3 (synapsin III)
- Ptp4a1 (protein tyrosine phosphatase 4a1)
- Serpina1c (serine (or cysteine) peptidase inhibitor, clade A, member 1C)
- Kyat1 (kynurenine aminotransferase 1)
- Dab2ip (disabled 2 interacting protein)
- Eps8 (EGFR pathway substrate 8)
- Rgs12 (regulator of G-protein signaling 12)
- Serpina1a (serine (or cysteine) peptidase inhibitor, clade A, member 1A)
- Serpina1b (serine (or cysteine) preptidase inhibitor, clade A, member 1B)
- Serpina1d (serine (or cysteine) peptidase inhibitor, clade A, member 1D)
- Axin2 (axin 2)
- Hlf (HLF transcription factor, PAR bZIP family)
- Mtss1 (MTSS I-BAR domain containing 1)
- Cflar (CASP8 and FADD-like apoptosis regulator)
- Myom1 (myomesin 1)
- Rcan1 (regulator of calcineurin 1)
- Rere (arginine glutamic acid dipeptide (RE) repeats)
- Cbx2 (chromobox 2)
- Dusp6 (dual specificity phosphatase 6)
- Map4k4 (mitogen-activated protein kinase kinase kinase kinase 4)
- Sorbs3 (sorbin and SH3 domain containing 3)
- Gsn (gelsolin)
- Nid1 (nidogen 1)
- Bmf (BCL2 modifying factor)
- Card10 (caspase recruitment domain family, member 10)
- Gprc5c (G protein-coupled receptor, family C, group 5, member C)
- Scarb1 (scavenger receptor class B, member 1)
- Serpina1e (serine (or cysteine) peptidase inhibitor, clade A, member 1E)
- Smoc1 (SPARC related modular calcium binding 1)
- Tgif1 (TGFB-induced factor homeobox 1)
- Clmn (calmin)
- Limd1 (LIM domains containing 1)
- Nr2f2 (nuclear receptor subfamily 2, group F, member 2)
- Ttll4 (tubulin tyrosine ligase-like family, member 4)
- Pik3r1 (phosphoinositide-3-kinase regulatory subunit 1)
- Lrp5 (low density lipoprotein receptor-related protein 5)
- Pim1 (Pim1, proto-oncogene, serine/threonine kinase)
- Nkd1 (naked cuticle 1)
- Sox6 (SRY (sex determining region Y)-box 6)
- Etl4 (enhancer trap locus 4)
- Aff1 (AF4/FMR2 family, member 1)
- Jag1 (jagged 1)
- Ctdsp1 (CTD small phosphatase 1)
- Fry (FRY microtubule binding protein)
- Sox5 (SRY (sex determining region Y)-box 5)
